Organism: Homo sapiens
Source: CellMarker 2.0
Tissue: Serum
Condition: Renal Cell Carcinoma

Marker genes (1):
- Alkaline phosphatase: experiment (PMID 2462783)

Cell type: Cancer cell, Serum, Renal Cell Carcinoma
Cell Ontology: CL:0001064
Papers: Diagnostic significance of levamisole-resistant alkaline phosphatase in cytochemistry and immunocytochemistry. American journal of clinical pathology 1989 (PMID 2462783)
